# GLUD1

Organism: Homo sapiens
Source: Harmonizome dataset Pathway Commons Protein-Protein Interactions
Set type: interacting protein
Association: protein-protein associations from low-throughput or high-throughput protein-protein interaction data
Measurement: association by data aggregation

glutamate dehydrogenase 1. This gene encodes glutamate dehydrogenase protein; a mitochondrial matrix enzyme that catalyzes the oxidative deamination of glutamate to alpha-ketoglutarate and ammonia. This enzyme has an important role in regulating amino acid induced insulin secretion and activating mutations in this gene are a common cause of congenital hyperinsulinism. This enzyme is allosterically activated by ADP and inhibited by GTP and ATP. The related glutamate dehydrogenase 2 gene on the human X-chromosome originated from this gene via retrotransposition and encodes a soluble form of glutamate dehydrogenase. Multiple pseudogenes of this gene are present in humans.[provided by RefSeq, Sep 2009] (NCBI Entrez Gene Database, 2746)

Genes (1090):
DNAJB1, MRPL14, SYNCRIP, ALYREF, NARS1, G6PD, RPS27, TRUB2, PMPCB, PPP2CA, PSMA2, MRPL11, NSDHL, U2AF2, PTGES2, TM9SF4, HAUS5, MMUT, RPS8, FEN1, RAB5B, CDKN1B, SRSF3, MCM3, CPSF6,
SF3B3, NHP2, TFAM, HNRNPA3, RPS16, CCNB1, NDUFA8, SF3A3, MACF1, RPL13A, IPO5, SNRPF, POLR2C, NUP155, SNRPA, ECH1, ACOT13, MRPS5, MED16, POLR1D, SLC25A19, UBE2S, MRPS2, RPL15, PYCR2,
AFDN, ELF1, TEFM, AP2B1, TGM2, RAB6A, EIF3I, AARS1, MRPS21, MSH2, PGRMC2, RPL22, HSPA5, IGF2R, DHRS7, PFKP, RAB10, HSPA4, CHD4, MRPL12, KLHL29, CNNM3, STAT1, EIF4H, ILK,
MYH9, EIF5, MRPL55, GLDC, ARHGEF1, CSNK2A1, HMGA2, NIPSNAP1, ERAL1, ZYX, RAB35, CDK5, SRP72, ARID3A, KPNB1, STAT3, XPO1, XPO5, NAT10, CCT3, SAR1A, DDX20, PAFAH1B2, ATP5F1C, SMAP2,
MBD3, CLN6, MDH2, DUS3L, ALDH1L2, PPP1CA, SNRNP200, RAI14, TECR, G3BP1, CIP2A, S100A11, RFC1, ECPAS, MRPS34, MAIP1, CCNC, RAD50, H2BC12L, PARVA, TFPI, DAP3, TUBB, TBCD, MRTO4,
GNPAT, EXOSC5, SLC25A22, GTPBP10, DYNC1I2, PKM, TRMT6, HARS2, MED24, IPO8, NSUN4, RPL6, RHOT1, TRAP1, ASPH, SMC4, PUF60, SNRPB2, TSLIG3B, SLC25A11, RPL17, KRT10, HAX1, RPS24, SHMT2,
PNKD, IMPDH2, BSG, MED14, MTA2, RCC2, POLR3H, PAICS, ACSL3, H1-3, FLOT1, TUFM, RCC1L, HMGB2, FLNC, CPT2, UQCRC1, MRPL27, EXOSC6, MRPL4, MRPS17, CNOT1, ALDH1B1, LYZ, ASGR2,
SLC25A13, NDUFV1, CAPZA1, GCDH, CLTB, SLC25A12, NFAT5, PDLIM5, TRAFD1, NDUFV2, GSTK1, VAT1, PSMB5, RPS3A, HACD3, SOX9, TUBA1A, MCM6, MRPS23, RPS15A, MED25, SLC25A5, PRPS2, MRPL37, ATP6V1B2,
NAPG, MRPS9, HYOU1, PSMD3, PARS2, PCCB, B3GNT1, MRPL15, MRPS14, NOMO1, NME4, THOC2, FN1, RPS23, MRPS35, PTOV1, RPL18, SDF4, MAD2L1, FAU, ZNF568, TRABD, PSMD11, RPA2, EIF2S3,
DPM1, ARL8B, PRKAR2A, TMEM33, CELF2, SSB, BAG6, RDH11, MSH3, ATP5PD, IGF2BP3, PSMC2, MCAT, SLC25A33, PDIA6, RFC5, HMGB1, MRPS26, CCT4, ATP5PB, CIRBP, PCCA, USP7, SEC23B, MAGED2,
TUBA1B, RFC4, DCP2, GNAI3, WDR6, DNAJC9, MPG, ALDH3A2, GTF3C1, YBX1, MRPL46, KIFC1, GCN1, DNAJB5, CCT7, PSMB6, CLIC5, RBM14, YWHAH, PELP1, EXOSC4, PPP6C, FUS, MRPS10, BAG2,
CSTF1, IGF2BP2, TRIP13, HSPB1, SSR4, ORM1, RECQL, SUCLA2, AURKB, SRP9, FKBP8, TMED9, KRT31, RAP2B, ACTR3, REPIN1, PHB1, RPN1, RPN2, SCFD1, UBR5, HIGD1A, ACTBL2, MRPS28, CHCHD1,
SEC62, GANAB, CAPZB, DDOST, SUPT5H, VCP, VPS35, SFXN1, RPL23, TARS1, PHGDH, MRPL48, HSPD1, PPT1, USP15, YWHAB, ELAVL1, ILF3, MRPL20, YARS2, HEATR1, RAF1, ATP5MG, ACADVL, TMED10,
SEPTIN2, CMAS, DDX5, CCT5, RPL13, PRDX5, HSP90AB1, MED13, RPS11, CERS1, ARFGEF1, NUP210, VPS28, SCO2, COPG2, CRCP, H1-4, HNRNPH2, PSMG2, CCND2, MRPL2, RBM12, TUBB2B, PUS1, ERLIN2,
LSM12, TIMM50, BZW2, C2CD5, CORO1C, TBC1D15, NDUFA2, VASP, RPS25, CRP, NCLN, EMG1, KPNA2, RPL8, MRPS30, CCT6A, KHDRBS1, HDAC1, ANXA2, SNRPB, RSL1D1, MRPL16, GRSF1, LRBA, RAB11B,
RTRAF, SPAG5, HNRNPA2B1, AHNAK, RPS10, BMP2K, MCU, GDPD1, TUBB6, CDK1, NUP93, POLG, EWSR1, MTX1, PMPCA, TWNK, RPS6, H4C6, H2BC1, SSR1, RARS2, KRT18, IFIH1, RPL12, STOML2,
IQGAP1, APOBEC3C, CLCC1, USP39, MTG1, MRPS22, CYB5R3, PPP2R5E, PELO, MGME1, MTPAP, AGK, PPP2R5C, PRDX3, ESYT2, CCDC59, AP2A1, EMD, CDK3, AIMP2, RPL21, XPOT, SRSF9, GOLGA2, ARF6,
TTLL12, PTCD1, DYNC1LI1, CDKN1A, UBC, CACYBP, LYPLAL1, MRPL1, DDX18, NACA, PPP2R1A, HDAC5, PTBP1, STT3B, HNRNPD, ATP5MK, SEC22B, CCDC85C, MED27, NOA1, NOP58, LGALS1, MRPL54, DDX17, SND1,
NUP205, HMGB3, TIMMDC1, FLAD1, NDUFS8, DIAPH1, PPP6R3, TNPO1, SNAP23, TPR, SLC39A7, METTL17, RPL3, HNRNPA1, SET, POLB, HSPA4L, EPB41, HDHD5, QARS, ATR, ATAD3A, ZW10, RPS4X, RPS17,
MRPS27, GOT2, RPL27A, ME2, UBE3C, VDAC1, LPCAT1, SMC3, AARS2, CLTC, RAB1B, PARP2, YTHDF2, RPA1, CDC42EP1, SARS2, MRPL50, ABCF1, HNRNPAB, ACTN4, GMPS, DDX6, SLC25A18, CLPTM1, TPM3,
OXA1L, FLNA, TIMM23, MRPL24, COMT, H2BC7, FASTKD1, HNRNPDL, PRPF4, LIMS1, UBE2M, STT3A, TFB1M, MCCC2, SEC13, FARSB, GRPEL1, NR4A1, DNAJA3, FASN, WDR77, RPS9, UBE2N, RPS26, FDFT1,
RPLP1, MRPS25, HSPBP1, HSP90AA1, SUPV3L1, MARS1, TP53, ACOT8, MRPL49, LETM1, ARPC4, UNC45A, ATP5PO, PNPT1, HADHA, PPID, MRPL10, RALY, MSN, PA2G4, DDX1, H1-2, SLC3A2, RAB7A, MRPL32,
GTF3C6, DHRS7B, SLC25A6, CABLES2, ACSL1, MRPS15, GAR1, NDUFS3, PDCD5, EIF3B, PSMA6, POLR1C, MRPS7, TTC9C, ADRM1, MRPS18B, KLF16, CAP1, FOXK1, PSMC6, XRCC6, FANCD2, HNF1A, SPTBN1, CAD,
KARS1, POLR3E, RPS15, ACACA, TOP1, MED20, RPS18, SEC24C, MAPRE1, RNH1, DDB2, IRS4, EPRS1, RUVBL1, NLRX1, MRPL28, NDUFS1, SEC61A1, RPL38, POLR2E, NDUFA13, MED15, HPX, SRSF1, LZTR1,
MED17, SF1, POLR2H, SNRPD3, LIG3, PARVB, CFL1, STUB1, AFG3L2, MAP3K14, ENO1, MOGS, TMEM161A, DYNC1H1, MLF2, MRPS6, CLPP, EPHX1, EIF3H, SEC16A, TUBB4B, DHX15, PIKFYVE, ALG1, H1-5,
EPN1, KRT1, HSD17B10, OSGEP, ARPC3, MPP1, CLIC2, COQ8A, MAT2A, YWHAZ, PCBP1, GLRX3, KLHDC2, MMAB, MTRES1, FIBP, MYL4, MRPL47, ATP2B4, HNRNPU, EPS15, VAPA, ALDOA, GART, PDK3,
RCC1, RBM39, STAT2, YWHAG, ANXA1, MRPL44, LASP1, COPB2, COX4I1, SMCHD1, IPO7, PI4KA, STIP1, DNAJA2, QKI, SCAMP3, ETFA, POLRMT, NONO, FERMT3, XRCC5, PHB2, HNRNPH1, TMX1, RPS7,
TTI1, CABLES1, DYNLL1, CTCF, UQCRFS1, RPL7A, ANP32B, KRT2, MALSU1, LIMS2, PCNA, AP2M1, RPUSD3, LRRC59, CGGBP1, UBE2L3, LAGE3, MRPL9, H2AZ2, RPL36, CSNK2B, CYP51A1, ATP5MF, ITGAV, RPL7,
C1QBP, NECAP2, SLC25A3, BCAP31, CCT8, PDCD10, RBBP4, STOM, SF3B2, RDH13, CUL3, LONP1, RPUSD4, PUSL1, RPL5, SDF2L1, HNRNPA0, RHBDD2, SCRIB, MRPL40, PRDX4, RPS2, MRRF, RPL10A, GTPBP4,
RTN4, SSBP1, FAR1, NEDD8, CANX, HSPA8, TUBB3, YBX3, CBX3, DNAJA4, TUBB4A, MRPL3, DNAJB12, POLG2, SMARCA5, LRPPRC, MRPL39, ELOC, YWHAE, VCL, STXBP3, DDX47, MTA1, PRKDC, RAP1B,
MTIF2, NAPA, SSR3, SNU13, CNBP, SUB1, TIMM13, PRMT1, MYH10, EXOSC1, UHRF1, ATP5F1A, LDHB, P4HA2, UQCRC2, RCN1, KANK2, NIPSNAP2, BANF1, RUVBL2, OLA1, TIMM21, RPLP2, TARDBP, RPL29,
KRT5, AUP1, RPLP0, HM13, IQGAP2, MTHFD2, PGRMC1, TMLHE, SPTLC1, RPL23A, VKORC1, CDIPT, MYL12B, POLR2A, CDK18, COPE, PRKCB, H1-0, RCN2, NDUFS2, LMBR1, PRPF8, IDI1, TMPO, RAC1,
MED29, SLIRP, PNKP, MRPS11, PRMT5, VARS2, SEC61B, MRPL58, NGRN, MAP4, TKT, ATAD3B, SRPRB, PSMD13, SNRPD2, TRIM28, GPAT4, EIF5B, PGK1, TLN1, HECTD1, PSMB1, HSPH1, AP1G1, MRPL22,
RAB8A, GADD45GIP1, TFRC, RPS3, APMAP, MRPL17, SLC16A1, SRI, TK1, MRPS24, RAB5C, RBBP7, EIF4A1, MRPL13, SRP68, HK1, CPNE1, MED9, PFKL, ATP1A1, ITGA5, POLR3C, SLC25A21, WRNIP1, OSBPL8,
MED4, CSE1L, RARS1, RPA3, CLPB, CORO1B, HNRNPR, CCT2, PSMG1, CAPRIN1, BROX, ARFGEF2, PGAM5, RAB14, VAC14, MICOS13, RPS4Y2, AGPS, SDHA, DIMT1, PCBP2, HLA-C, RTCB, TOMM22, MON2,
FASTKD2, ITGA4, COPA, RAB11A, RPS13, PTGES3, POLR3D, SPTLC2, MRPL41, RBFA, IMMT, ALDH18A1, HSPA9, ISCA1, NAA15, CLPX, FSCN1, MAGED1, MED23, DECR2, PSMB2, SLC25A1, CKAP5, ATP1B3, HNRNPCL1,
RPL31, AKAP8L, FARS2, RPL24, ERP44, DLD, MRPL18, DHX9, RHOT2, DHCR7, EIF3F, TARS2, DDX28, SNRPE, POLR3B, EEF1B2, RPL35, CAND1, MRPS18A, RAD23B, GALE, PSMD2, EFTUD2, SCCPDH, YME1L1,
POLR2B, ST13, TOR1AIP1, ARID3B, HACL2, CLNS1A, STX4, HSPG2, GDI2, AIFM1, STON2, MRM1, MRPS16, IARS1, RAB2A, MAP3K1, MRM3, NDUFAF3, DARS1, XRCC1, ACOT9, EIF3K, ACLY, ATP5F1B, OAT,
VPS26A, PSMB3, MED8, MRPL51, CCNA2, MRPL21, PRDX6, MED26, MRPL43, EXOSC2, H2AC1, ALDH2, CCND3, AASS, H2BC11, THNSL1, DAB2, IPO4, HNRNPF, LCP1, PRORP, PARP1, MTDH, ACAD9, SUMO1,
VTN, TRMT10C, MED13L, DNAJB11, FAF2, NDUFA5, SMC1A, FOXK2, HSPA1B, CDK19, KDELR2, GSTO1, H1-10, POLR3F, SLC25A4, PDAP1, HNRNPK, DNAJA1, SLC2A1, GTF3C5, SIPA1, SLC1A5, ABCE1, HMGA1, MCM2,
SLC25A10, CPSF7, POLR3A, TCP1, ATXN10, CNN2, MED12, SACM1L, DHX30, DDB1, MDN1, SFPQ, LDHA, MOV10, LIN28B, RPL28, YWHAQ, LSM1, TUBA1C, CEPT1, FANCI, AKR1C1, RPL4, DNAJB6, PTPN1,
ECI1, RSU1, SF3B1, RPL14, TMEM94, FLNB, RAB4A, YES1, GATAD2A, KIDINS220, POU2F1, SLC7A5, PRPF19, U2AF1, EEF2, RFC2, ACSL4, MSH6, ARL2, COPB1, LARS1, RBM4, PDHB, PSMA5, RFC3,
SEPTIN9, PTCD3, SNRNP70, SRP14, TRAF6, FBL, MYL6, ABCB7, ITGB1, HUWE1, PEG10, STAT5A, COXFA4, NCBP1, LMAN2, HNRNPM, NPM1, FLOT2, NDUFA9, GTF3C3, POLDIP2, NUCLEOLIN, RPL10, ATP2A2, VDAC3,
AP2A2, MRPL19, PSMC5, RAE1, MRPS31, VIM, PICALM, TOMM70, ESYT1, SMARCAL1, SERBP1, DYNC1LI2, HSD17B12, C19orf53, DBT

Link: http://www.ncbi.nlm.nih.gov/gene/2746
